GO term: chromaffin granule lumen
Species: Macaca mulatta
Database: Gene Ontology annotations
Description: The volume enclosed by the membrane of a chromaffin granule.
Identifier: GO:0034466
Parent terms: is a secretory granule lumen; part of chromaffin granule
Aspect: cellular component
Evidence codes: IEA electronic annotation

Genes annotated directly (2):
- DBH (dopamine beta-hydroxylase): located in, IEA
- PENK (proenkephalin): located in, IEA
